Organism: Pseudomonas aeruginosa PAO1
Source: Gene Ontology annotations
Aspect: molecular function
Evidence codes: IEA electronic annotation

Genes annotated directly (1):
- PA0118 (hypothetical protein): enables, IEA

GO term: 2-hydroxychromene-2-carboxylate isomerase activity
Catalysis of the reaction: 2-hydroxychromene-2-carboxylate = (3E)-4-(2-hydroxyphenyl)-2-oxobut-3-enoate. (3E)-4-(2-hydroxyphenyl)-2-oxobut-3-enoate is also known as trans-o-hydroxybenzylidenepyruvate.
Identifier: GO:0018845
Parent terms: is a intramolecular oxidoreductase activity
